Organism: Homo sapiens
Source: Harmonizome dataset HMDB Metabolites of Enzymes
Set type: metabolite
Association: protein-metabolite associations by manual literature curation
Measurement: association by literature curation

Genes (34):
CD36, CETP, MOGAT2, PNPLA4, CPT1B, APOA1, PLB1, MGLL, CPT1A, DGAT2, LIPF, APOE, PNLIPRP1, APOA5, PNLIPRP2, MTTP, DGAT1, CPT2, LIPG, CES1, APOB, PNPLA3, LIPE, LIPC, LPL,
APOC3, CEL, PNLIP, LIPA, SLC27A1, APOA4, P4HB, MOGAT1, MOGAT3

Set: TG(18:2(9Z,12Z)/15:0/18:4(6Z,9Z,12Z,15Z))
Link: http://www.hmdb.ca/metabolites/HMDB52420
